GO term: formimidoyltetrahydrofolate cyclodeaminase activity
Species: Bos taurus
Database: Gene Ontology annotations
Description: Catalysis of the reaction: 5-formimidoyltetrahydrofolate + 2 H+ = 5,10-methenyltetrahydrofolate + NH4.
Identifier: GO:0030412
Parent terms: is a ammonia-lyase activity
Aspect: molecular function
Evidence codes: IEA electronic annotation

Genes annotated directly (1):
- FTCD (formimidoyltransferase cyclodeaminase): enables, IEA
